brca1-a complex
Homo sapiens, Harmonizome dataset COMPARTMENTS Curated Protein Localization Evidence Scores

A protein complex that contains the BRCA1-BARD1 heterodimer, RAP80/UIMC1, BRCC3/BRCC36, BRE/BRCC45, FAM175A/CCDC98/Abraxas and MERIT40/NBA1, and specifically recognizes and binds K63-linked polyubiquitin chains present on histone H2A and H2AX at DNA damage sites. (Gene Ontology, GO_0070531)

Set type: cellular component
Association: protein-cellular component associations by integrating evidence from manual literature curation
Measurement: association by literature curation

Genes (7):
BABAM1, BARD1, BRCA1, BABAM2, BRCC3, UIMC1, ABRAXAS1
